GO term: negative regulation of regulated secretory pathway
Species: Rattus norvegicus
Database: Gene Ontology annotations
Description: Any process that stops, prevents or reduces the frequency, rate or extent of regulated secretory pathway.
Identifier: GO:1903306
Synonyms: down regulation of regulated secretory pathway; down-regulation of regulated secretory pathway; downregulation of regulated secretory pathway
Parent terms: is a negative regulation of exocytosis; is a regulation of regulated secretory pathway
Regulates: negatively regulates regulated exocytosis
Child terms with annotated genes: negative regulation of leukocyte degranulation (14); negative regulation of calcium ion-dependent exocytosis (12); negative regulation of synaptic vesicle exocytosis (8)
Aspect: biological process
Evidence codes: IMP mutant phenotype

Genes annotated directly (1):
- Septin5 (septin 5): involved in, IMP PMID:10321247

Further genes annotated to more specific terms (31):
- Ppp3ca (protein phosphatase 3 catalytic subunit alpha)
- ENSRNOG00000063623
- Foxf1 (forkhead box F1)
- Cbarp (CACN subunit beta associated regulatory protein)
- Rap1b (RAP1B, member of RAS oncogene family)
- Cd84 (CD84 molecule)
- Ceacam1 (CEA cell adhesion molecule 1)
- Bcr (BCR activator of RhoGEF and GTPase)
- Rabgef1 (RAB guanine nucleotide exchange factor 1)
- Lgals5 (galectin 5)
- Ccr2 (C-C motif chemokine receptor 2)
- Spi1 (Spi-1 proto-oncogene)
- Cdk5 (cyclin-dependent kinase 5)
- Gnai2 (G protein subunit alpha i2)
- Trim9 (tripartite motif-containing 9)
- Nckap1l (NCK associated protein 1 like)
- RT1-CE5 (RT1 class I, locus CE5)
- Cd300a (Cd300a molecule)
- Syt4 (synaptotagmin 4)
- Pou5f1 (POU class 5 homeobox 1)
- Abr (ABR activator of RhoGEF and GTPase)
- Rap1a (RAP1A, member of RAS oncogene family)
- Fmr1 (fragile X messenger ribonucleoprotein 1)
- Rest (RE1-silencing transcription factor)
- Braf (B-Raf proto-oncogene, serine/threonine kinase)
- Hmox1 (heme oxygenase 1)
- Notch1 (notch receptor 1)
- Adra2a (adrenoceptor alpha 2A)
- ENSRNOG00000066432
- Stxbp3 (syntaxin binding protein 3)
- Il13ra2 (interleukin 13 receptor subunit alpha 2)
